# PMC8390644-41467 2021 25107 MOESM6 ESM.xlsx-Naive BRM-KD Significant-Gene AR

Organism: Homo sapiens
Source: Enrichr library Rummagene transcription factors
Set type: gene sets mined from supplementary tables of open-access papers
Resource: https://rummagene.com/

Genes (31):
TRIM49C, KDM4F, KDM4E, HAPLN1, CDX2, TRIM51, SEPTIN12, TRIM49, TRIM49D1, MUC13, GTF2A1L, TRIM49B, TRIM64, FAM228B, HOXA10, TRIM43B, NOX4, OR8G5, TRIM77, TRIM49D2, SMARCA2, KCNK12, TAL2, TRIM43, KDM4D,
TRIM64B, TRIM51G, ZNF438, ATP6V0A4, SCRIB, TRIM64C

Study: PMC8390644
